Phenotype: Pterygium
Species: Homo sapiens
Database: Human Phenotype Ontology gene annotations
Description: Pterygia are 'winglike' triangular membranes occurring in the neck, eyes, knees, elbows, ankles or digits.
Identifier: HP:0001059
Synonyms: Pterygia
Parent terms: is a Abnormal joint morphology; is a Regional abnormality of skin
Child terms with annotated genes: Multiple pterygia (4); Axillary pterygium (13); Popliteal pterygium (8); Intercrural pterygium (2); Neck pterygia (2); Antecubital pterygium (7)

Genes with this phenotype in their diseases (37):
- CCN2 (cellular communication network factor 2): kyphomelic dysplasia (OMIM:211350)
- CHRNG (cholinergic receptor nicotinic gamma subunit): autosomal recessive multiple pterygium syndrome (OMIM:265000, 11/11); Autosomal recessive multiple pterygium syndrome (ORPHA:2990, occasional)
- DDB2 (damage specific DNA binding protein 2): Xeroderma pigmentosum (ORPHA:910, occasional)
- DKC1 (dyskerin pseudouridine synthase 1): dyskeratosis congenita, X-linked (OMIM:305000)
- DOK7 (docking protein 7): Fetal akinesia deformation sequence (ORPHA:994, occasional)
- ERCC2 (ERCC excision repair 2, TFIIH core complex helicase subunit): Xeroderma pigmentosum (ORPHA:910, occasional)
- ERCC3 (ERCC excision repair 3, TFIIH core complex helicase subunit): Xeroderma pigmentosum (ORPHA:910, occasional)
- ERCC4 (ERCC excision repair 4, endonuclease catalytic subunit): Xeroderma pigmentosum (ORPHA:910, occasional)
- ERCC5 (ERCC excision repair 5, endonuclease): Xeroderma pigmentosum (ORPHA:910, occasional)
- FKBP10 (FKBP prolyl isomerase 10): Bruck syndrome (ORPHA:2771, frequent); Bruck syndrome 1 (OMIM:259450)
- FLVCR1 (FLVCR choline and heme transporter 1): neurodevelopmental disorder with microcephaly, absent speech, and hypotonia (OMIM:621060, 1/1)
- FLVCR2 (FLVCR choline and putative heme transporter 2): proliferative vasculopathy and hydranencephaly-hydrocephaly syndrome (OMIM:225790, 2/7)
- GLDN (gliomedin): Fetal akinesia deformation sequence (ORPHA:994, occasional)
- GPC6 (glypican 6): Autosomal recessive omodysplasia (ORPHA:93329, occasional)
- HSPG2 (heparan sulfate proteoglycan 2): Silverman-Handmaker type dyssegmental dysplasia (OMIM:224410, 1/2); Dyssegmental dysplasia, Silverman-Handmaker type (ORPHA:1865, occasional)
- ITGA6 (integrin subunit alpha 6): Junctional epidermolysis bullosa with pyloric atresia (ORPHA:79403, occasional)
- ITGB4 (integrin subunit beta 4): Junctional epidermolysis bullosa with pyloric atresia (ORPHA:79403, occasional)
- KCNK3 (potassium two pore domain channel subfamily K member 3): developmental delay with sleep apnea (OMIM:621402, 1/1)
- KIF21A (kinesin family member 21A): Fetal akinesia deformation sequence (ORPHA:994, occasional)
- MAGEL2 (MAGE family member L2): Fetal akinesia deformation sequence (ORPHA:994, occasional)
- MMP14 (matrix metallopeptidase 14): Multicentric osteolysis-nodulosis-arthropathy spectrum (ORPHA:371428, occasional)
- MMP2 (matrix metallopeptidase 2): Multicentric osteolysis-nodulosis-arthropathy spectrum (ORPHA:371428, occasional)
- MUSK (muscle associated receptor tyrosine kinase): Fetal akinesia deformation sequence (ORPHA:994, occasional)
- MYH3 (myosin heavy chain 3): Autosomal recessive multiple pterygium syndrome (ORPHA:2990, occasional)
- MYOD1 (myogenic differentiation 1): Fetal akinesia deformation sequence (ORPHA:994, occasional)
- NHP2 (NHP2 ribonucleoprotein): dyskeratosis congenita, autosomal recessive 1 (OMIM:224230)
- NOP10 (NOP10 ribonucleoprotein): dyskeratosis congenita, autosomal recessive 1 (OMIM:224230)
- NUP88 (nucleoporin 88): Fetal akinesia deformation sequence (ORPHA:994, occasional)
- PHGDH (phosphoglycerate dehydrogenase): Neu-Laxova syndrome 1 (OMIM:256520)
- PLOD2 (procollagen-lysine,2-oxoglutarate 5-dioxygenase 2): Bruck syndrome (ORPHA:2771, frequent); Bruck syndrome 2 (OMIM:609220)
- POLR1A (RNA polymerase I subunit A): acrofacial dysostosis Cincinnati type (OMIM:616462, 1/1)
- RAPSN (receptor associated protein of the synapse): Fetal akinesia deformation sequence (ORPHA:994, occasional)
- RIPK4 (receptor interacting serine/threonine kinase 4): Bartsocas-Papas syndrome 1 (OMIM:263650, 1/1)
- SLC18A3 (solute carrier family 18 member A3): Fetal akinesia deformation sequence (ORPHA:994, occasional)
- TUBA1A (tubulin alpha 1a): Fetal akinesia deformation sequence (ORPHA:994, occasional)
- XPA (XPA, DNA damage recognition and repair factor): Xeroderma pigmentosum (ORPHA:910, occasional)
- XPC (XPC complex subunit, DNA damage recognition and repair factor): Xeroderma pigmentosum (ORPHA:910, occasional)

Genes in whose patients this phenotype was looked for and not seen (1):
- GTF2H4 (general transcription factor IIH subunit 4): (OMIM:621435, 0/1)

Further genes annotated to more specific terms (15):
- ADGRG6 (adhesion G protein-coupled receptor G6)
- BHLHA9 (basic helix-loop-helix family member a9)
- CHRNA1 (cholinergic receptor nicotinic alpha 1 subunit)
- CHRND (cholinergic receptor nicotinic delta subunit)
- CHUK (component of inhibitor of nuclear factor kappa B kinase complex)
- EFNB1 (ephrin B1)
- IGF2 (insulin like growth factor 2)
- IRF6 (interferon regulatory factor 6)
- IRX5 (iroquois homeobox 5)
- KIF14 (kinesin family member 14)
- LMX1B (LIM homeobox transcription factor 1 beta)
- PAX3 (paired box 3)
- PITX1 (paired like homeodomain 1)
- PLEC (plectin)
- TAF4 (TATA-box binding protein associated factor 4)
